Pathway: Nevirapine Metabolism Pathway
Species: Mus musculus
Database: PathWhiz, Enrichment Map gene sets
Identifier: PW000618
Note: members projected from human orthologs

Genes (6):
Abcc10, Aldh1a1, Cyp2b10, Cyp2d22, Cyp3a16, Ugt1a9
